# negative regulation of transforming growth factor beta production

Organism: Mus musculus
Source: Gene Ontology annotations
Aspect: biological process
Evidence codes: IEA electronic annotation; IMP mutant phenotype; ISO sequence orthology

Any process that stops, prevents, or reduces the frequency, rate, or extent of production of transforming growth factor-beta.

Genes annotated directly (5):
- Fbln1 (fibulin 1): involved in, ISO
- Met (met proto-oncogene, receptor tyrosine kinase): acts upstream of or within, IMP PMID:23994610
- Fn1 (fibronectin 1): involved in, IEA; ISO
- Klf15 (Kruppel-like transcription factor 15): involved in, ISO; IEA
- Il13 (interleukin 13): involved in, ISO

Further genes annotated to more specific terms (7):
Gata6 Tsku Furin Cd24a Laptm4b Tyrobp Cd2ap

Identifier: GO:0071635
Synonyms: negative regulation of TGF-B production; negative regulation of TGF-beta production; negative regulation of TGFB production; negative regulation of TGFbeta production; negative regulation of transforming growth factor-beta production
Parent terms: is a negative regulation of cytokine production; is a regulation of transforming growth factor beta production
Regulates: negatively regulates transforming growth factor beta production
Child terms with annotated genes: negative regulation of transforming growth factor beta1 production (6); negative regulation of transforming growth factor beta2 production (1); negative regulation of transforming growth factor beta3 production (1)
